# MITOCHONDRIAL OUTER MEMBRANE

Organism: Homo sapiens
Source: Enrichr library COMPARTMENTS Curated 2025
Set type: proteins located in a subcellular compartment
Resource: https://compartments.jensenlab.org/Search

Genes (181):
ABCB6, ACACB, ACSL1, ACSL3, ACSL4, AGK, AGPAT4, AGPAT5, AIFM2, AMBRA1, ANGEL1, APOO, APOOL, ARMC12, ATAD1, BAD, BAK1, BAX, BBC3, BCL2, BCL2A1, BCL2L1, BCL2L10, BCL2L11, BCL2L2,
BCL2L2-PABPN1, BECN1, BID, BMF, BNIP1, BNIP3, BNIP3L, BOK, BPHL, CASP8, CHCHD3, CHCHD6, CISD1, CISD2, COASY, COX14, CPT1A, CPT1B, CYB5A, CYB5B, CYB5R3, CYP27B1, DCAKD, DELE1, DMPK,
DNAJC11, DNM1L, EXD2, FATE1, FBXL4, FIS1, FOXO3, FUNDC1, FUNDC2, GDAP1, GDNF, GK2, GPAM, GPAT2, GRK2, HADHB, HAX1, HINT2, HMOX1, HOOK2, HSPA9, IFI27, IMMT, KMO, LPIN1,
LRRK2, MAOA, MAOB, MAPKAP1, MARCHF5, MAVS, MCL1, MED12, MFF, MFN1, MFN2, MGARP, MGST3, MICOS10, MICOS13, MIEF2, MIMS2, MIURF, MOAP1, MSTO1, MTARC1, MTARC2, MTCH2, MTERF3, MTX1,
MTX2, MTX3, MUL1, MYO19, MYOC, NEU4, NIPSNAP2, NLRX1, NME3, NRAS, PDE2A, PGAM5, PGRMC1, PHB2, PIGBOS1, PINK1, PLD6, PMAIP1, PPP2R2B, PRNP, PTRH2, QTRT1, QTRT2, RAB11FIP5, RAB32,
RAC2, RHOD, RHOT1, RHOT2, RMDN3, RNASE3, RPS27A, RPS6KB1, RSAD2, RTN4IP1, SAMM50, SEPTIN4, SFXN2, SLC25A46, SLC25A47, SLC29A3, SLC44A1, SLC44A2, SLC8A3, SMIM26, SPART, SPATA18, SPATA19, SPIRE1, STARD7,
STING1, STMP1, SYNJ2BP, TIGAR, TOMM20, TOMM20L, TOMM22, TOMM34, TOMM40, TOMM40L, TOMM5, TOMM6, TOMM7, TOMM70, TRABD, TSPO, TUFM, UBA52, UBB, UBC, UFL1, ULK1, USP30, VAT1, VDAC1,
VDAC2, VDAC3, VPS13A, VPS13C, WWTR1, ZNFX1
